Organism: Homo sapiens
Source: miEAA, NPInter precursor

microRNAs (2):
hsa-mir-150, hsa-mir-6838

microRNA set: PTP4A1P1
